Organism: Homo sapiens
Source: Enrichr library Jensen DISEASES (part 4 of 4)
Set type: genes associated with a disease
Resource: http://diseases.jensenlab.org/

Genes, continued:
SHISA6, SHISA9, SHISAL1, SHISAL2A, SHKBP1, SHLD1, SHLD2, SHMT1, SHMT2, SHOC1, SHOC2, SHOX, SHOX2, SHPK, SHPRH, SHQ1, SHROOM1, SHROOM2, SHROOM3, SHROOM4, SHTN1, SI, SIAE, SIAH2, SIAH3,
SIDT1, SIDT2, SIGLEC1, SIGLEC10, SIGLEC11, SIGLEC12, SIGLEC14, SIGLEC6, SIGLEC7, SIGLEC8, SIGLEC9, SIK1, SIK2, SIL1, SIM1, SIN3A, SIN3B, SIPA1, SIPA1L1, SIPA1L2, SIPA1L3, SIRAL1, SIRPA, SIRPB2, SIRPD,
SIRT1, SIRT5, SIRT6, SIRT7, SIX1, SIX2, SIX4, SIX5, SKA3, SKAP1, SKAP2, SKI, SKIC2, SKIC3, SKIDA1, SKIL, SKOR1, SKP2, SLA, SLAIN1, SLAIN2, SLAMF1, SLAMF6, SLAMF7, SLAMF8,
SLAMF9, SLC10A2, SLC10A3, SLC10A5, SLC10A6, SLC10A7, SLC11A1, SLC11A2, SLC12A1, SLC12A2, SLC12A3, SLC12A4, SLC12A5, SLC12A6, SLC12A7, SLC12A8, SLC12A9, SLC13A1, SLC13A2, SLC13A3, SLC13A4, SLC13A5, SLC14A1, SLC14A2, SLC15A1,
SLC15A2, SLC15A3, SLC16A1, SLC16A14, SLC16A2, SLC16A4, SLC16A5, SLC16A6, SLC16A7, SLC17A1, SLC17A2, SLC17A3, SLC17A4, SLC17A5, SLC17A6, SLC17A7, SLC17A8, SLC17A9, SLC18A1, SLC18A2, SLC18A3, SLC19A2, SLC19A3, SLC1A1, SLC1A2,
SLC1A3, SLC1A5, SLC1A6, SLC1A7, SLC20A1, SLC20A2, SLC22A1, SLC22A10, SLC22A11, SLC22A12, SLC22A13, SLC22A14, SLC22A15, SLC22A16, SLC22A17, SLC22A2, SLC22A23, SLC22A25, SLC22A3, SLC22A4, SLC22A6, SLC22A8, SLC22A9, SLC23A1, SLC23A2,
SLC23A3, SLC24A2, SLC24A3, SLC24A4, SLC24A5, SLC25A12, SLC25A13, SLC25A15, SLC25A18, SLC25A2, SLC25A23, SLC25A24, SLC25A25, SLC25A28, SLC25A3, SLC25A32, SLC25A38, SLC25A40, SLC25A47, SLC25A5, SLC25A51, SLC25A53, SLC26A10P, SLC26A11, SLC26A2,
SLC26A3, SLC26A4, SLC26A5, SLC26A7, SLC26A8, SLC26A9, SLC27A1, SLC27A2, SLC27A3, SLC27A5, SLC27A6, SLC28A1, SLC28A2, SLC28A3, SLC29A1, SLC29A2, SLC29A3, SLC29A4, SLC2A1, SLC2A10, SLC2A12, SLC2A14, SLC2A2, SLC2A3, SLC2A4,
SLC2A5, SLC2A6, SLC2A7, SLC2A8, SLC2A9, SLC30A1, SLC30A3, SLC30A5, SLC30A6, SLC30A7, SLC30A8, SLC30A9, SLC32A1, SLC33A1, SLC34A1, SLC34A2, SLC35A2, SLC35A4, SLC35A5, SLC35B2, SLC35B3, SLC35C1, SLC35F1, SLC35F3, SLC35F4,
SLC35F5, SLC35F6, SLC35G1, SLC35G3, SLC35G5, SLC35H1, SLC36A1, SLC36A2, SLC36A3, SLC36A4, SLC37A1, SLC37A2, SLC37A3, SLC38A1, SLC38A10, SLC38A12, SLC38A4, SLC38A5, SLC38A6, SLC38A8, SLC38A9, SLC39A10, SLC39A11, SLC39A12, SLC39A14,
SLC39A2, SLC39A3, SLC39A4, SLC39A5, SLC39A6, SLC39A7, SLC3A1, SLC3A2, SLC40A1, SLC41A2, SLC41A3, SLC43A3, SLC44A1, SLC44A2, SLC44A3, SLC44A4, SLC44A5, SLC45A1, SLC45A2, SLC45A3, SLC45A4, SLC46A3, SLC47A1, SLC49A3, SLC4A1,
SLC4A10, SLC4A11, SLC4A1AP, SLC4A2, SLC4A3, SLC4A4, SLC4A5, SLC4A7, SLC4A8, SLC4A9, SLC52A1, SLC52A2, SLC52A3, SLC5A1, SLC5A11, SLC5A12, SLC5A2, SLC5A3, SLC5A4, SLC5A5, SLC5A6, SLC5A7, SLC5A8, SLC5A9, SLC60A2,
SLC61A1, SLC67A2, SLC68A1, SLC6A1, SLC6A11, SLC6A12, SLC6A13, SLC6A14, SLC6A15, SLC6A16, SLC6A17, SLC6A18, SLC6A19, SLC6A2, SLC6A20, SLC6A3, SLC6A4, SLC6A5, SLC6A6, SLC6A7, SLC6A9, SLC71A1, SLC7A1, SLC7A10, SLC7A11,
SLC7A13, SLC7A14, SLC7A2, SLC7A3, SLC7A5, SLC7A8, SLC7A9, SLC8A1, SLC8A2, SLC8A3, SLC8B1, SLC9A1, SLC9A2, SLC9A3, SLC9A4, SLC9A5, SLC9A6, SLC9A7, SLC9A8, SLC9A9, SLC9B2, SLC9C1, SLC9C2, SLC9D1, SLCO1A2,
SLCO1B1, SLCO1B3, SLCO1B7, SLCO1C1, SLCO2A1, SLCO2B1, SLCO3A1, SLCO4A1, SLCO4C1, SLCO5A1, SLCO6A1, SLF1, SLF2, SLFN11, SLFN12, SLFN12L, SLFN13, SLFN14, SLFN5, SLIT1, SLIT2, SLIT3, SLITRK1, SLITRK2, SLITRK3,
SLITRK4, SLITRK5, SLITRK6, SLK, SLMAP, SLTM, SLU7, SLX4, SLX4IP, SMAD1, SMAD2, SMAD3, SMAD4, SMAD9, SMAP1, SMAP2, SMARCA2, SMARCA4, SMARCA5, SMARCAD1, SMARCAL1, SMARCB1, SMARCC1, SMARCC2, SMARCD3,
SMARCE1, SMC1A, SMC1B, SMC2, SMC3, SMC5, SMC6, SMCHD1, SMCR8, SMG1, SMG5, SMG6, SMG7, SMG8, SMO, SMOC1, SMOC2, SMOX, SMPD1, SMPD3, SMPD4, SMPDL3B, SMR3A, SMTN, SMUG1,
SMURF2, SMYD1, SMYD2, SMYD3, SMYD4, SMYD5, SNAI1, SNAI2, SNAP25, SNAP29, SNAP47, SNAP91, SNAPC1, SNAPC3, SNAPC4, SNCAIP, SND1, SNED1, SNIP1, SNPH, SNRK, SNRNP200, SNRNP35, SNRNP48, SNRNP70,
SNRPA, SNRPB, SNRPN, SNTA1, SNTG1, SNTG2, SNUPN, SNW1, SNX1, SNX11, SNX13, SNX14, SNX15, SNX16, SNX18, SNX19, SNX2, SNX20, SNX25, SNX27, SNX29, SNX31, SNX32, SNX33, SNX5,
SNX7, SOAT2, SOBP, SOCS2, SOCS4, SOCS5, SOCS6, SOHLH2, SON, SORBS1, SORBS2, SORBS3, SORCS1, SORCS3, SORD, SORL1, SORT1, SOS1, SOS2, SOWAHB, SOWAHC, SOX10, SOX11, SOX14, SOX17,
SOX2, SOX3, SOX30, SOX5, SOX6, SOX7, SOX9, SP1, SP100, SP110, SP140, SP140L, SP2, SP3, SP4, SPACA3, SPACA7, SPAG1, SPAG16, SPAG17, SPAG5, SPAG6, SPAG8, SPAG9, SPAM1,
SPANXN2, SPARC, SPARCL1, SPART, SPAST, SPATA13, SPATA16, SPATA17, SPATA18, SPATA19, SPATA2, SPATA20, SPATA21, SPATA22, SPATA31A6, SPATA31D1, SPATA31E1, SPATA31G1, SPATA31H1, SPATA32, SPATA4, SPATA6, SPATA8, SPATS2, SPATS2L,
SPDEF, SPDL1, SPDYC, SPDYE1, SPECC1, SPECC1L, SPEF2, SPEM1, SPEM2, SPEN, SPESP1, SPG11, SPG7, SPHK2, SPHKAP, SPICE1, SPIDR, SPIN4, SPINK5, SPIRE1, SPIRE2, SPMAP1, SPMAP2, SPMIP3, SPMIP4,
SPMIP7, SPNS1, SPNS3, SPOCD1, SPOCK1, SPOCK3, SPOP, SPOPL, SPRED1, SPRED2, SPRTN, SPRY3, SPRY4, SPRYD3, SPTA1, SPTAN1, SPTB, SPTBN1, SPTBN2, SPTBN4, SPTBN5, SPTLC1, SPTLC2, SPTLC3, SPTY2D1,
SPZ1, SQLE, SRBD1, SRC, SRCAP, SRCIN1, SREBF1, SREBF2, SREK1, SRF, SRGAP1, SRGAP2, SRGAP3, SRL, SRMS, SRP54, SRP68, SRP72, SRPK1, SRPK2, SRPK3, SRPRA, SRPX, SRPX2, SRRM1,
SRRM2, SRRM4, SRRM5, SRRT, SRSF1, SRSF11, SRSF4, SRSF5, SRSF6, SRSF7, SSC4D, SSC5D, SSH1, SSH2, SSH3, SSRP1, SSTR1, SSTR2, SSTR3, SSTR4, SSX2IP, SSX5, ST14, ST18, ST3GAL1,
ST3GAL3, ST3GAL6, ST6GAL2, ST6GALNAC2, ST6GALNAC3, ST6GALNAC4, ST6GALNAC5, ST7, ST8SIA1, ST8SIA3, ST8SIA4, ST8SIA5, ST8SIA6, STAB1, STAB2, STAC, STAC2, STAC3, STAG1, STAG2, STAG3, STAM, STAM2, STAMBP, STAMBPL1,
STARD10, STARD13, STARD3NL, STARD4, STARD7, STARD8, STARD9, STAT1, STAT2, STAT3, STAT4, STAT5A, STAT5B, STAT6, STAU1, STAU2, STBD1, STC1, STC2, STEAP2, STEAP3, STEAP4, STIL, STIM1, STIM2,
STIP1, STK10, STK11, STK11IP, STK17A, STK17B, STK24, STK25, STK26, STK3, STK31, STK32A, STK32B, STK32C, STK33, STK36, STK38, STK38L, STK39, STK4, STK40, STN1, STOML1, STOML2, STOML3,
STON1, STON1-GTF2A1L, STON2, STOX1, STOX2, STPG1, STPG2, STRA6, STRA8, STRADB, STRAP, STRBP, STRC, STRIP1, STRIP2, STRN, STRN4, STS, STT3A, STT3B, STX11, STX12, STX16, STX2, STX5,
STX7, STX8, STXBP1, STXBP2, STXBP3, STXBP4, STXBP5, STXBP5L, STYK1, STYXL1, STYXL2, SUCLA2, SUCLG1, SUCLG2, SUCNR1, SUCO, SUFU, SUGCT, SUGP1, SUGP2, SUGT1, SULF1, SULF2, SULT1B1, SULT1C2,
SULT1E1, SULT2A1, SUMF1, SUMF2, SUN1, SUN2, SUN3, SUN5, SUOX, SUPT16H, SUPT20H, SUPT3H, SUPT5H, SUPT6H, SUPT7L, SUPV3L1, SURF4, SURF6, SUSD1, SUSD2, SUSD4, SUSD5, SUV39H2, SUZ12, SV2A,
SV2B, SV2C, SVEP1, SVIL, SVOPL, SWAP70, SWT1, SYBU, SYCP1, SYCP2, SYCP2L, SYDE1, SYDE2, SYK, SYMPK, SYN1, SYN3, SYNC, SYNCRIP, SYNDIG1, SYNE1, SYNE2, SYNE3, SYNE4, SYNGAP1,
SYNGR4, SYNJ1, SYNJ2, SYNM, SYNPO, SYNPO2, SYNPO2L, SYNRG, SYP, SYPL2, SYT10, SYT11, SYT12, SYT13, SYT14, SYT15, SYT16, SYT17, SYT2, SYT3, SYT4, SYT5, SYT6, SYT7, SYT9,
SYTL1, SYTL2, SYTL3, SYTL4, SYTL5, SYVN1, SZT2, TAAR1, TAAR5, TAAR6, TAB2, TAB3, TACC1, TACC2, TACC3, TACR1, TACR2, TACR3, TADA2A, TADA3, TAF1, TAF15, TAF1A, TAF1C, TAF1L,
TAF2, TAF3, TAF4, TAF4B, TAF5, TAF5L, TAF6, TAF6L, TAF7, TAF7L, TAF9, TAFA1, TAGAP, TAL1, TALDO1, TANC1, TANC2, TANGO6, TANK, TAOK1, TAOK2, TAOK3, TAP1, TAPBP, TARBP1,
TARBP2, TARDBP, TARS1, TARS2, TARS3, TAS1R1, TAS1R2, TAS1R3, TAS2R1, TAS2R10, TAS2R14, TAS2R19, TAS2R20, TAS2R3, TAS2R38, TAS2R39, TAS2R46, TAS2R50, TAS2R60, TAS2R8, TAS2R9, TASL, TASOR, TASOR2, TASP1,
TAT, TATDN1, TATDN2, TAX1BP1, TBC1D1, TBC1D10A, TBC1D10B, TBC1D10C, TBC1D12, TBC1D14, TBC1D15, TBC1D16, TBC1D19, TBC1D2, TBC1D20, TBC1D21, TBC1D22A, TBC1D22B, TBC1D23, TBC1D24, TBC1D25, TBC1D2B, TBC1D31, TBC1D32, TBC1D4,
TBC1D5, TBC1D7, TBC1D8, TBC1D8B, TBC1D9, TBC1D9B, TBCC, TBCCD1, TBCD, TBCE, TBCEL, TBCK, TBK1, TBL1X, TBL1XR1, TBL2, TBL3, TBX15, TBX18, TBX19, TBX2, TBX21, TBX22, TBX3, TBX4,
TBX5, TBXA2R, TBXAS1, TBXT, TC2N, TCAIM, TCEA1, TCEAL5, TCERG1, TCF12, TCF20, TCF23, TCF25, TCF3, TCF4, TCF7, TCF7L1, TCF7L2, TCFL5, TCHH, TCHHL1, TCHP, TCIRG1, TCN1, TCN2,
TCOF1, TCP1, TCP11, TCP11L2, TCTN2, TCTN3, TDG, TDO2, TDP1, TDP2, TDRD1, TDRD10, TDRD15, TDRD3, TDRD5, TDRD6, TDRD7, TDRD9, TDRKH, TEAD2, TEC, TECPR1, TECPR2, TECR, TECRL,
TECTA, TECTB, TEK, TEKT1, TEKT2, TEKT3, TEKT4, TEKT5, TEKTL1, TELO2, TENM1, TENM2, TENM3, TENM4, TENT2, TENT4A, TENT4B, TENT5A, TENT5C, TENT5D, TEP1, TERT, TES, TESK1, TESK2,
TESMIN, TESPA1, TET1, TET2, TET3, TEX10, TEX11, TEX13B, TEX14, TEX15, TEX2, TEX26, TEX30, TEX35, TEX44, TEX47, TEX55, TF, TFAP2A, TFAP2B, TFAP2C, TFAP2D, TFAP4, TFB2M, TFCP2,
TFCP2L1, TFDP1, TFDP2, TFDP3, TFEB, TFEC, TFG, TFIP11, TFPI, TFPI2, TFR2, TFRC, TG, TGDS, TGFB2, TGFBI, TGFBR1, TGFBR2, TGFBR3, TGFBRAP1, TGIF1, TGM1, TGM2, TGM3, TGM4,
TGM5, TGM6, TGM7, TGOLN2, TGS1, TH, THADA, THAP12, THAP5, THAP9, THBS1, THBS2, THBS3, THBS4, THEM5, THEMIS, THEMIS2, THNSL1, THOC1, THOC2, THOC5, THOC6, THOP1, THPO, THRA,
THRAP3, THRB, THSD1, THSD4, THSD7A, THSD7B, THUMPD2, THUMPD3, TIA1, TIAL1, TIAM1, TIAM2, TICAM1, TICRR, TIE1, TIGD2, TIGD4, TIGD7, TIGIT, TIMD4, TIMELESS, TIMM44, TIMM50, TIMP3, TINAG,
TINAGL1, TINF2, TIPARP, TJAP1, TJP1, TJP2, TJP3, TKFC, TKT, TKTL1, TKTL2, TLCD1, TLE1, TLE3, TLE4, TLE6, TLK1, TLK2, TLL1, TLL2, TLN1, TLN2, TLR1, TLR10, TLR2,
TLR3, TLR4, TLR5, TLR6, TLR7, TLR8, TLR9, TM2D1, TM4SF5, TM6SF1, TM6SF2, TM7SF3, TM9SF1, TM9SF2, TM9SF3, TM9SF4, TMBIM4, TMC1, TMC2, TMC3, TMC4, TMC5, TMC7, TMC8, TMCC1,
TMCC2, TMCC3, TMCO1, TMCO4, TMCO5A, TMCO6, TMED5, TMEFF1, TMEFF2, TMEM108, TMEM117, TMEM126A, TMEM130, TMEM131, TMEM131L, TMEM132A, TMEM132B, TMEM132C, TMEM132D, TMEM132E, TMEM135, TMEM145, TMEM151A, TMEM156, TMEM161B,
TMEM164, TMEM168, TMEM169, TMEM171, TMEM175, TMEM178A, TMEM181, TMEM184C, TMEM198, TMEM200A, TMEM200C, TMEM201, TMEM202, TMEM214, TMEM215, TMEM217, TMEM225, TMEM232, TMEM237, TMEM245, TMEM248, TMEM255A, TMEM26, TMEM260, TMEM267,
TMEM37, TMEM38A, TMEM38B, TMEM39B, TMEM41B, TMEM43, TMEM45B, TMEM53, TMEM59L, TMEM61, TMEM62, TMEM63A, TMEM63B, TMEM63C, TMEM67, TMEM71, TMEM74, TMEM79, TMEM86A, TMEM87A, TMEM87B, TMEM8B, TMEM94, TMF1, TMLHE,
TMOD2, TMOD4, TMPO, TMPPE, TMPRSS11A, TMPRSS11B, TMPRSS11D, TMPRSS11E, TMPRSS11F, TMPRSS12, TMPRSS13, TMPRSS15, TMPRSS2, TMPRSS4, TMPRSS6, TMPRSS7, TMPRSS9, TMTC1, TMTC2, TMTC3, TMTC4, TMX3, TMX4, TNC, TNFAIP2,
TNFAIP3, TNFAIP6, TNFRSF10A, TNFRSF10C, TNFRSF11A, TNFRSF11B, TNFRSF13B, TNFRSF19, TNFRSF1A, TNFRSF21, TNFRSF8, TNFRSF9, TNFSF10, TNFSF11, TNFSF12, TNFSF14, TNFSF4, TNFSF8, TNIK, TNIP1, TNIP3, TNK1, TNK2, TNKS, TNKS2,
TNN, TNNI3K, TNNT2, TNPO1, TNPO2, TNPO3, TNR, TNRC18, TNRC6A, TNRC6B, TNRC6C, TNS1, TNS2, TNS3, TNS4, TNXB, TOB1, TOB2, TOGARAM1, TOGARAM2, TOM1, TOM1L2, TOMM34, TOMM70, TONSL,
TOP1, TOP1MT, TOP2A, TOP2B, TOP3A, TOP3B, TOP6BL, TOPAZ1, TOPBP1, TOPORS, TOR1A, TOR1AIP1, TOR3A, TOX, TOX2, TOX3, TOX4, TP53BP1, TP53BP2, TP53I3, TP53TG5, TP63, TP73, TPBG, TPCN1,
TPCN2, TPH1, TPH2, TPI1, TPK1, TPM1, TPM2, TPM4, TPO, TPP1, TPP2, TPR, TPRG1, TPRX1, TPTE, TPTE2, TPX2, TRA2A, TRA2B, TRABD2A, TRAF1, TRAF2, TRAF3, TRAF3IP2, TRAF4,
TRAF5, TRAF6, TRAF7, TRAFD1, TRAIP, TRAK1, TRAK2, TRAM1, TRAM1L1, TRANK1, TRAP1, TRAPPC10, TRAPPC11, TRAPPC12, TRAPPC14, TRAPPC8, TRAPPC9, TRARG1, TRAT1, TRDMT1, TRDN, TREH, TREM1, TREM2, TRERF1,
TREX1, TREX2, TRHDE, TRHR, TRIB1, TRIB2, TRIB3, TRIM10, TRIM11, TRIM16, TRIM2, TRIM21, TRIM22, TRIM23, TRIM24, TRIM26, TRIM28, TRIM29, TRIM3, TRIM31, TRIM32, TRIM33, TRIM34, TRIM35, TRIM36,
TRIM37, TRIM38, TRIM39, TRIM4, TRIM41, TRIM42, TRIM44, TRIM45, TRIM46, TRIM47, TRIM48, TRIM49B, TRIM5, TRIM55, TRIM56, TRIM58, TRIM59, TRIM6, TRIM60, TRIM63, TRIM68, TRIM69, TRIM7, TRIM71, TRIM8,
TRIM9, TRIML1, TRIML2, TRIO, TRIOBP, TRIP10, TRIP11, TRIP12, TRIP13, TRIP4, TRIP6, TRIT1, TRMO, TRMT10A, TRMT10C, TRMT13, TRMT1L, TRMT2B, TRMT6, TRNT1, TRO, TROAP, TRPC1, TRPC3, TRPC4,
TRPC4AP, TRPC5, TRPC6, TRPC7, TRPM1, TRPM2, TRPM3, TRPM4, TRPM5, TRPM6, TRPM7, TRPM8, TRPS1, TRPV1, TRPV2, TRPV3, TRPV4, TRPV5, TRPV6, TRRAP, TRUB1, TSBP1, TSC1, TSC2, TSC22D1,
TSC22D2, TSEN15, TSEN2, TSEN54, TSFM, TSGA10, TSGA13, TSHR, TSHZ1, TSHZ2, TSHZ3, TSKS, TSLIG3A, TSLIG3B, TSNARE1, TSNAXIP1, TSPAN15, TSPAN17, TSPAN18, TSPAN2, TSPAN33, TSPAN5, TSPAN8, TSPEAR, TSPO2,
TSPOAP1, TSPYL1, TSPYL2, TSPYL5, TSPYL6, TSR1, TSSC4, TSSK1B, TSSK6, TST, TSTD2, TTBK1, TTBK2, TTC12, TTC13, TTC14, TTC16, TTC17, TTC21A, TTC21B, TTC23L, TTC24, TTC27, TTC28, TTC29,
TTC3, TTC31, TTC33, TTC38, TTC39B, TTC39C, TTC5, TTC7A, TTC7B, TTC8, TTF1, TTF2, TTI1, TTI2, TTK, TTL, TTLL1, TTLL10, TTLL11, TTLL13, TTLL2, TTLL4, TTLL5, TTLL7, TTLL9,
TTN, TTPA, TTPAL, TTYH1, TTYH2, TTYH3, TUB, TUBA1B, TUBA1C, TUBA3C, TUBA3D, TUBA3E, TUBA4A, TUBA8, TUBAL3, TUBB1, TUBB2B, TUBB4A, TUBB8, TUBE1, TUBG2, TUBGCP2, TUBGCP3, TUBGCP4, TUBGCP5,
TUBGCP6, TUFT1, TULP1, TULP2, TULP3, TULP4, TUSC3, TUT1, TUT4, TUT7, TWF1, TWF2, TWNK, TXK, TXLNA, TXLNB, TXLNG, TXNDC11, TXNDC15, TXNDC16, TXNDC2, TXNDC5, TXNIP, TXNL1, TXNRD1,
TXNRD2, TYK2, TYMP, TYR, TYRO3, TYRP1, TYW1, TYW3, U2AF1, U2AF2, U2SURP, UACA, UAP1, UBA1, UBA2, UBA3, UBA5, UBA6, UBA7, UBAC1, UBAP1, UBAP2, UBAP2L, UBASH3A, UBASH3B,
UBBP4, UBC, UBE2E2, UBE2NL, UBE2O, UBE2Q1, UBE2Q2, UBE2R2, UBE2U, UBE3A, UBE3B, UBE3C, UBE3D, UBE4A, UBE4B, UBIAD1, UBL7, UBLCP1, UBN1, UBN2, UBOX5, UBP1, UBQLN1, UBQLN2, UBQLN3,
UBQLN4, UBQLNL, UBR1, UBR2, UBR3, UBR4, UBR5, UBTF, UBXN1, UBXN10, UBXN11, UBXN4, UBXN6, UBXN7, UCHL1, UCHL5, UCP1, UCP3, UFL1, UFSP2, UGDH, UGGT1, UGGT2, UGP2, UGT1A1,
UGT1A10, UGT1A3, UGT1A4, UGT1A5, UGT1A6, UGT1A7, UGT1A8, UGT1A9, UGT2A1, UGT2A3, UGT2B11, UGT2B15, UGT2B17, UGT2B28, UGT2B7, UGT3A1, UGT3A2, UGT8, UHMK1, UHRF2, UIMC1, ULK1, ULK2, ULK3, ULK4,
UMOD, UMODL1, UMPS, UNC13A, UNC13B, UNC13C, UNC13D, UNC45A, UNC45B, UNC5A, UNC5B, UNC5C, UNC5CL, UNC5D, UNC79, UNC80, UNC93A, UNC93B1, UNK, UNKL, UPB1, UPF1, UPF2, UPF3B, UPK1B,
UPP1, UPP2, UQCC1, UQCRC1, UQCRC2, UQCRFS1, URB1, URB2, URGCP, URI1, UROC1, USF3, USH1C, USH1G, USH2A, USHBP1, USO1, USP1, USP10, USP11, USP12, USP13, USP16, USP17L2, USP19,
USP2, USP20, USP21, USP24, USP25, USP26, USP28, USP29, USP3, USP30, USP31, USP32, USP33, USP34, USP35, USP36, USP37, USP38, USP4, USP40, USP42, USP43, USP44, USP45, USP47,
USP48, USP49, USP5, USP51, USP53, USP54, USP6, USP6NL, USP7, USP8, USP9X, USP9Y, USPL1, UST, UTP14A, UTP14C, UTP15, UTP18, UTP20, UTP25, UTP3, UTP4, UTP6, UTRN, UTY,
UVRAG, UVSSA, UXS1, VAC14, VANGL1, VANGL2, VARS1, VARS2, VAT1L, VAV1, VAV2, VAV3, VAX1, VBP1, VCAM1, VCAN, VCL, VCP, VCPIP1, VDAC2, VDR, VEGFC, VEGFD, VEPH1, VEZT,
VGF, VGLL1, VGLL3, VGLL4, VHL, VIL1, VILL, VIM, VIPAS39, VIPR1, VIPR2, VIRMA, VIT, VLDLR, VMP1, VN1R1, VN1R2, VNN1, VNN2, VPS13A, VPS13B, VPS13C, VPS13D, VPS16, VPS18,
VPS26B, VPS33A, VPS35, VPS35L, VPS36, VPS37B, VPS39, VPS41, VPS45, VPS50, VPS51, VPS52, VPS53, VPS54, VPS72, VPS8, VPS9D1, VRK1, VRK2, VRK3, VRTN, VSIG10L, VSIG2, VSIG4, VSTM1,
VSTM2A, VSTM4, VTA1, VTCN1, VTN, VWA2, VWA3A, VWA3B, VWA5A, VWA5B1, VWA5B2, VWA7, VWA8, VWC2L, VWCE, VWDE, VWF, WAC, WAPL, WARS1, WARS2, WAS, WASF2, WASF3, WASHC2C,
WASHC4, WASHC5, WASL, WBP11, WBP4, WDCP, WDFY1, WDFY2, WDFY3, WDFY4, WDHD1, WDPCP, WDR1, WDR11, WDR12, WDR13, WDR17, WDR19, WDR20, WDR24, WDR25, WDR26, WDR27, WDR3, WDR31,
WDR33, WDR35, WDR36, WDR37, WDR4, WDR41, WDR43, WDR44, WDR45, WDR46, WDR47, WDR48, WDR49, WDR53, WDR55, WDR59, WDR5B, WDR62, WDR64, WDR7, WDR70, WDR72, WDR75, WDR76, WDR81,
WDR87, WDR88, WDR90, WDR91, WDR93, WDTC1, WEE1, WEE2, WFDC1, WFIKKN2, WFS1, WHRN, WIF1, WIPF1, WIPF2, WIPI1, WIZ, WLS, WNK1, WNK2, WNK3, WNK4, WNT10A, WNT10B, WNT11,
WNT2, WNT2B, WNT3, WNT3A, WNT5A, WNT5B, WNT7A, WNT7B, WNT8A, WNT9A, WNT9B, WRAP73, WRN, WRNIP1, WSB1, WSCD1, WSCD2, WWC1, WWC2, WWOX, WWP1, WWP2, WWTR1, XAB2, XBP1,
XCR1, XDH, XIAP, XIRP1, XIRP2, XK, XKR3, XKR4, XKR6, XKR7, XKR9, XPA, XPC, XPNPEP1, XPNPEP2, XPNPEP3, XPO1, XPO4, XPO5, XPO6, XPOT, XPR1, XRCC1, XRCC2, XRCC5,
XRCC6, XRN1, XRN2, XRRA1, XYLB, XYLT1, XYLT2, YAP1, YARS2, YBX1, YBX2, YBX3, YEATS2, YES1, YIPF1, YLPM1, YME1L1, YOD1, YTHDC1, YTHDC2, YTHDF1, YWHAE, YY1AP1, YY2, ZAP70,
ZAR1, ZBBX, ZBED1, ZBED4, ZBED8, ZBED8L, ZBP1, ZBTB1, ZBTB10, ZBTB11, ZBTB14, ZBTB16, ZBTB17, ZBTB18, ZBTB2, ZBTB20, ZBTB21, ZBTB22, ZBTB24, ZBTB25, ZBTB26, ZBTB3, ZBTB32, ZBTB33, ZBTB34,
ZBTB35, ZBTB37, ZBTB38, ZBTB39, ZBTB4, ZBTB40, ZBTB41, ZBTB43, ZBTB45, ZBTB46, ZBTB47, ZBTB48, ZBTB49, ZBTB5, ZBTB6, ZBTB7A, ZBTB7B, ZBTB7C, ZBTB9, ZC3H10, ZC3H11A, ZC3H11D, ZC3H12A, ZC3H12B, ZC3H12C,
ZC3H13, ZC3H14, ZC3H18, ZC3H3, ZC3H4, ZC3H6, ZC3H7A, ZC3H7B, ZC3HAV1, ZC3HC1, ZCCHC12, ZCCHC14, ZCCHC17, ZCCHC2, ZCCHC24, ZCCHC4, ZCCHC7, ZCCHC8, ZCCHC9, ZCWPW2, ZDBF2, ZDHHC1, ZDHHC11, ZDHHC14, ZDHHC15,
ZDHHC16, ZDHHC17, ZDHHC2, ZDHHC22, ZDHHC23, ZDHHC5, ZDHHC6, ZDHHC7, ZDHHC8, ZDHHC9, ZEB1, ZEB2, ZER1, ZFAND2B, ZFAND3, ZFAND4, ZFAND6, ZFAT, ZFC3H1, ZFHX2, ZFHX3, ZFHX4, ZFP1, ZFP14, ZFP2,
ZFP28, ZFP3, ZFP30, ZFP36L1, ZFP36L2, ZFP37, ZFP42, ZFP57, ZFP64, ZFP69, ZFP69B, ZFP82, ZFP90, ZFP91, ZFP91-CNTF, ZFPM2, ZFR, ZFR2, ZFX, ZFY, ZFYVE1, ZFYVE16, ZFYVE19, ZFYVE26, ZFYVE27,
ZFYVE28, ZFYVE9, ZGPAT, ZGRF1, ZHX1, ZHX2, ZHX3, ZIC1, ZIC3, ZIC4, ZIK1, ZIM2, ZIM3, ZKSCAN1, ZKSCAN2, ZKSCAN4, ZKSCAN5, ZKSCAN7, ZKSCAN8, ZMAT1, ZMAT3, ZMAT4, ZMIZ1, ZMIZ2, ZMPSTE24,
ZMYM1, ZMYM2, ZMYM3, ZMYM4, ZMYM5, ZMYM6, ZMYND10, ZMYND11, ZMYND12, ZMYND15, ZMYND8, ZNF10, ZNF100, ZNF101, ZNF106, ZNF107, ZNF112, ZNF114, ZNF117, ZNF121, ZNF124, ZNF132, ZNF133, ZNF134, ZNF135,
ZNF136, ZNF138, ZNF14, ZNF141, ZNF142, ZNF143, ZNF146, ZNF148, ZNF154, ZNF157, ZNF16, ZNF160, ZNF165, ZNF169, ZNF17, ZNF175, ZNF177, ZNF18, ZNF180, ZNF182, ZNF184, ZNF185, ZNF189, ZNF19, ZNF195,
ZNF197, ZNF200, ZNF202, ZNF205, ZNF207, ZNF208, ZNF211, ZNF212, ZNF214, ZNF215, ZNF217, ZNF219, ZNF221, ZNF222, ZNF223, ZNF224, ZNF226, ZNF227, ZNF229, ZNF23, ZNF233, ZNF234, ZNF235, ZNF236, ZNF239,
ZNF24, ZNF248, ZNF25, ZNF250, ZNF253, ZNF254, ZNF256, ZNF257, ZNF26, ZNF260, ZNF263, ZNF264, ZNF266, ZNF267, ZNF268, ZNF273, ZNF274, ZNF276, ZNF277, ZNF28, ZNF280A, ZNF280B, ZNF280C, ZNF280D, ZNF281,
ZNF282, ZNF283, ZNF284, ZNF285, ZNF286A, ZNF287, ZNF292, ZNF3, ZNF30, ZNF300, ZNF304, ZNF311, ZNF317, ZNF318, ZNF32, ZNF320, ZNF324, ZNF324B, ZNF326, ZNF329, ZNF331, ZNF333, ZNF334, ZNF335, ZNF337,
ZNF33A, ZNF33B, ZNF341, ZNF343, ZNF345, ZNF347, ZNF350, ZNF354A, ZNF354B, ZNF354C, ZNF365, ZNF366, ZNF367, ZNF37A, ZNF382, ZNF383, ZNF385A, ZNF385B, ZNF385D, ZNF391, ZNF394, ZNF395, ZNF397, ZNF398, ZNF404,
ZNF407, ZNF408, ZNF41, ZNF410, ZNF415, ZNF418, ZNF419, ZNF420, ZNF423, ZNF425, ZNF426, ZNF429, ZNF43, ZNF430, ZNF431, ZNF432, ZNF433, ZNF436, ZNF438, ZNF439, ZNF44, ZNF440, ZNF441, ZNF442, ZNF443,
ZNF445, ZNF449, ZNF45, ZNF451, ZNF454, ZNF460, ZNF461, ZNF462, ZNF467, ZNF468, ZNF469, ZNF470, ZNF471, ZNF473, ZNF479, ZNF48, ZNF480, ZNF483, ZNF484, ZNF485, ZNF486, ZNF488, ZNF490, ZNF491, ZNF492,
ZNF493, ZNF496, ZNF500, ZNF501, ZNF502, ZNF506, ZNF507, ZNF510, ZNF512, ZNF512B, ZNF513, ZNF517, ZNF518B, ZNF519, ZNF526, ZNF527, ZNF528, ZNF529, ZNF530, ZNF532, ZNF534, ZNF536, ZNF540, ZNF541, ZNF543,
ZNF544, ZNF546, ZNF548, ZNF549, ZNF551, ZNF552, ZNF554, ZNF555, ZNF556, ZNF557, ZNF559, ZNF560, ZNF561, ZNF562, ZNF563, ZNF564, ZNF566, ZNF567, ZNF568, ZNF569, ZNF57, ZNF570, ZNF571, ZNF572, ZNF573,
ZNF574, ZNF577, ZNF578, ZNF581, ZNF582, ZNF583, ZNF584, ZNF585A, ZNF585B, ZNF586, ZNF587, ZNF592, ZNF594, ZNF596, ZNF599, ZNF600, ZNF605, ZNF606, ZNF607, ZNF608, ZNF609, ZNF610, ZNF611, ZNF613, ZNF614,
ZNF615, ZNF616, ZNF618, ZNF619, ZNF620, ZNF621, ZNF622, ZNF623, ZNF624, ZNF625, ZNF627, ZNF629, ZNF630, ZNF638, ZNF639, ZNF641, ZNF644, ZNF646, ZNF648, ZNF649, ZNF652, ZNF653, ZNF654, ZNF655, ZNF658,
ZNF66, ZNF662, ZNF664, ZNF665, ZNF667, ZNF668, ZNF669, ZNF670, ZNF671, ZNF672, ZNF675, ZNF676, ZNF677, ZNF678, ZNF679, ZNF680, ZNF681, ZNF682, ZNF684, ZNF687, ZNF692, ZNF695, ZNF699, ZNF7, ZNF70,
ZNF700, ZNF701, ZNF705A, ZNF708, ZNF709, ZNF71, ZNF710, ZNF711, ZNF713, ZNF714, ZNF716, ZNF717, ZNF721, ZNF727, ZNF729, ZNF732, ZNF736, ZNF74, ZNF746, ZNF749, ZNF750, ZNF75A, ZNF75D, ZNF763, ZNF765,
ZNF766, ZNF768, ZNF77, ZNF770, ZNF773, ZNF774, ZNF775, ZNF776, ZNF777, ZNF778, ZNF780A, ZNF780B, ZNF781, ZNF782, ZNF785, ZNF789, ZNF790, ZNF791, ZNF792, ZNF793, ZNF799, ZNF8, ZNF80, ZNF800, ZNF804A,
ZNF804B, ZNF805, ZNF808, ZNF81, ZNF813, ZNF814, ZNF816, ZNF821, ZNF823, ZNF827, ZNF829, ZNF83, ZNF830, ZNF831, ZNF836, ZNF839, ZNF84, ZNF841, ZNF844, ZNF845, ZNF846, ZNF85, ZNF860, ZNF862, ZNF875,
ZNF878, ZNF90, ZNF91, ZNF92, ZNF93, ZNF98, ZNF99, ZNFX1, ZNHIT1, ZNHIT6, ZNRF3, ZNRF4, ZP1, ZP2, ZP4, ZPBP, ZPLD1, ZPR1, ZRANB1, ZRANB2, ZRANB3, ZSCAN1, ZSCAN10, ZSCAN12, ZSCAN18,
ZSCAN2, ZSCAN20, ZSCAN21, ZSCAN22, ZSCAN25, ZSCAN29, ZSCAN30, ZSCAN31, ZSCAN32, ZSCAN4, ZSCAN5A, ZSCAN5B, ZSWIM1, ZSWIM2, ZSWIM3, ZSWIM4, ZSWIM5, ZSWIM6, ZSWIM8, ZUP1, ZW10, ZWILCH, ZWINT, ZXDA, ZXDB,
ZXDC, ZYG11A, ZYG11B, ZYX, ZZEF1, ZZZ3

Gene set: Carcinoma
